# innate immune response in mucosa (GO:0002227)

Organism: Drosophila melanogaster
Source: FlyEnrichr library GO Biological Process GeneRIF Predicted zscore
Set type: genes predicted for the term from their co-expression with genes already linked to it

Genes (95):
Acsl, Amyrel, Ance, betaTub97EF, Buffy, Burs, CG6178, cnc, dally, speck, dia, drpr, dve, Dys, Egfr, elB, exex, Fancl, Fancm, fbl, Fer2LCH, Fmo-2, Fst, Gal, Galphaf,
GATAe, Gba1a, Gclc, GEFmeso, Gk1, Gli, Gmap, Gpat4, hh, Hr96, Idh, if, Indy, insc, IP3K2, Irk1, Itgbn, kermit, klar, l(2)gl, LamC, Lapsyn, Lerp, Lfg, Lpin,
Mdr50, mesh, mew, Mfe2, Mmp1, MTF-1, mthl10, Myd88, Myo31DF, Myo61F, Nha1, nub, p130CAS, pain, Pdxk, peb, Pebp1, PGRP-LB, PGRP-LC, PGRP-LE, pHCl-2, pirk, Pld, Prestin, pyr,
Rac2, Rel, rhea, Rift, rols, scb, SLC22A, smp-30, Sply, Spn42Da, Ssk, Tango1, Thor, tkv, Trpml, TyrR, WASp, wdp, whd, Zip89B
